# skeletal muscle myosin thick filament assembly

Organism: Bos taurus
Source: Gene Ontology annotations
Aspect: biological process
Evidence codes: IBA biological aspect of ancestor

The aggregation, arrangement and bonding together of proteins to form the myosin-based thick filaments of myofibrils in skeletal muscle.

Genes annotated directly (1):
- TCAP (titin-cap): involved in, IBA

Identifier: GO:0030241
Parent terms: is a striated muscle myosin thick filament assembly; part of skeletal myofibril assembly
